Amelogenesis imperfecta
Homo sapiens, Human Phenotype Ontology gene annotations

A developmental dysplasia of the dental enamel.

Identifier: HP:0000705
Parent terms: is a Abnormal dental enamel morphology

Genes with this phenotype in their diseases (34):
- ITGB6 (integrin subunit beta 6): amelogenesis imperfecta type 1H (OMIM:616221)
- RELT (RELT TNF receptor): amelogenesis imperfecta, type 3C (OMIM:618386)
- FAM20A (FAM20A golgi associated secretory pathway pseudokinase): amelogenesis imperfecta type 1G (OMIM:204690, 4/4); Enamel-renal syndrome (ORPHA:1031, very frequent)
- ROGDI (rogdi atypical leucine zipper): amelocerebrohypohidrotic syndrome (OMIM:226750); Amelocerebrohypohidrotic syndrome (ORPHA:1946, very frequent)
- CLDN16 (claudin 16): renal hypomagnesemia 3 (OMIM:248250, 5/6)
- PEX6 (peroxisomal biogenesis factor 6): Heimler syndrome 2 (OMIM:616617, 4/4)
- DLX3 (distal-less homeobox 3): hypomaturation-hypoplastic amelogenesis imperfecta with taurodontism (OMIM:104510)
- AMELX (amelogenin X-linked): amelogenesis imperfecta type 1E (OMIM:301200)
- SATB1 (SATB homeobox 1): KOHLSCHUTTER-TONZ SYNDROME-LIKE (OMIM:619229, 4/25)
- LAMA3 (laminin subunit alpha 3): laryngo-onycho-cutaneous syndrome (OMIM:245660)
- SLC13A5 (solute carrier family 13 member 5): Amelocerebrohypohidrotic syndrome (ORPHA:1946, very frequent); developmental and epileptic encephalopathy, 25 (OMIM:615905)
- ENAM (enamelin): amelogenesis imperfecta type 1C (OMIM:204650, 3/3); amelogenesis imperfecta type 1B (OMIM:104500)
- DNAJC21 (DnaJ heat shock protein family (Hsp40) member C21): bone marrow failure syndrome 3 (OMIM:617052)
- PEX1 (peroxisomal biogenesis factor 1): Heimler syndrome 1 (OMIM:234580, 14/14)
- LAMB3 (laminin subunit beta 3): amelogenesis imperfecta type 1A (OMIM:104530, 2/2)
- SP6 (Sp6 transcription factor): amelogenesis imperfecta, IIa 1K (OMIM:620104, 10/10)
- MMP20 (matrix metallopeptidase 20): amelogenesis imperfecta hypomaturation type 2A2 (OMIM:612529, 2/2)
- LTBP3 (latent transforming growth factor beta binding protein 3): brachyolmia-amelogenesis imperfecta syndrome (OMIM:601216)
- AMBN (ameloblastin): amelogenesis imperfecta type 1F (OMIM:616270, 4/4)
- TMEM165 (transmembrane protein 165): TMEM165-congenital disorder of glycosylation (OMIM:614727, occasional)
- CLDN19 (claudin 19): renal hypomagnesemia 5 with ocular involvement (OMIM:248190, very rare)
- ORAI1 (ORAI calcium release-activated calcium modulator 1): combined immunodeficiency due to ORAI1 deficiency (OMIM:612782, 2/6)
- SLC24A4 (solute carrier family 24 member 4): amelogenesis imperfecta hypomaturation type 2A5 (OMIM:615887, 6/6)
- SACK1H (scaffolding CK1 anchoring protein H): amelogenesis imperfecta, type 3A (OMIM:130900)
- PTBP1 (polypyrimidine tract binding protein 1): STAD syndrome (OMIM:621495, 3/3)
- WDR72 (WD repeat domain 72): amelogenesis imperfecta hypomaturation type 2A3 (OMIM:613211)
- AMTN (amelotin): amelogenesis imperfecta type 3B (OMIM:617607, 3/3)
- SMARCD2 (SWI/SNF related BAF chromatin remodeling complex subunit D2): specific granule deficiency 2 (OMIM:617475, 2/2)
- KLK4 (kallikrein related peptidase 4): amelogenesis imperfecta type 2A1 (OMIM:204700, 2/2)
- SLC10A7 (solute carrier family 10 member 7): short stature, amelogenesis imperfecta, and skeletal dysplasia with scoliosis (OMIM:618363, 5/5)
- ODAPH (odontogenesis associated phosphoprotein): amelogenesis imperfecta hypomaturation type 2A4 (OMIM:614832)
- GPR68 (G protein-coupled receptor 68): amelogenesis imperfecta, hypomaturation type, IIa6 (OMIM:617217)
- STIM1 (stromal interaction molecule 1): combined immunodeficiency due to STIM1 deficiency (OMIM:612783, 3/3)
- CNNM4 (cyclin and CBS domain divalent metal cation transport mediator 4): Jalili syndrome (ORPHA:1873, very frequent)
